GO term: oxygen sensor activity
Species: Canis lupus familiaris
Database: Gene Ontology annotations
Description: Binding to and responding, e.g. by conformational change, to changes in the cellular level of oxygen (O2).
Identifier: GO:0019826
Parent terms: is a molecular sensor activity
Aspect: molecular function
Evidence codes: IEA electronic annotation

Genes annotated directly (2):
- NDUFS2 (NADH:ubiquinone oxidoreductase core subunit S2): enables, IEA
- EGLN2 (egl-9 family hypoxia inducible factor 2): enables, IEA
